Organism: Homo sapiens
Source: miEAA, GO Annotations indirect mature

microRNAs (149):
- hsa-miR-4295
- hsa-miR-4481
- hsa-miR-302d-3p
- hsa-let-7d-5p
- hsa-let-7c-5p
- hsa-miR-301b-3p
- hsa-miR-6501-5p
- hsa-miR-19a-3p
- hsa-miR-519b-3p
- hsa-miR-1225-3p
- hsa-miR-6730-5p
- hsa-miR-520e-3p
- hsa-miR-4524a-3p
- hsa-miR-106a-5p
- hsa-miR-3666
- hsa-miR-6731-5p
- hsa-miR-106b-5p
- hsa-miR-6778-5p
- hsa-miR-8068
- hsa-miR-93-5p
- hsa-miR-21-5p
- hsa-miR-6788-5p
- hsa-miR-92a-3p
- hsa-miR-3161
- hsa-miR-4795-5p
- hsa-miR-6769a-3p
- hsa-miR-6499-3p
- hsa-let-7g-5p
- hsa-miR-4422
- hsa-miR-2392
- hsa-miR-376c-3p
- hsa-miR-4701-3p
- hsa-miR-16-5p
- hsa-miR-331-3p
- hsa-miR-3133
- hsa-miR-20a-5p
- hsa-miR-519d-3p
- hsa-miR-30a-5p
- hsa-miR-526b-3p
- hsa-miR-25-5p
- hsa-miR-30b-5p
- hsa-miR-30c-1-3p
- hsa-miR-4715-3p
- hsa-miR-182-5p
- hsa-miR-455-3p
- hsa-miR-30e-5p
- hsa-miR-186-5p
- hsa-miR-30c-5p
- hsa-miR-302a-3p
- hsa-miR-372-3p
- hsa-miR-302c-3p
- hsa-miR-3614-5p
- hsa-miR-125a-5p
- hsa-miR-620
- hsa-miR-3201
- hsa-miR-6730-3p
- hsa-miR-20b-5p
- hsa-miR-517-5p
- hsa-let-7b-5p
- hsa-miR-6758-5p
- hsa-miR-519c-3p
- hsa-miR-1271-5p
- hsa-miR-130b-3p
- hsa-miR-323a-3p
- hsa-miR-520b-3p
- hsa-miR-5590-3p
- hsa-miR-17-5p
- hsa-miR-4683
- hsa-miR-340-5p
- hsa-miR-4786-5p
- hsa-let-7e-5p
- hsa-miR-570-3p
- hsa-miR-483-3p
- hsa-miR-183-5p
- hsa-miR-301a-3p
- hsa-miR-3976
- hsa-miR-4758-5p
- hsa-miR-4252
- hsa-miR-19b-3p
- hsa-miR-6516-5p
- hsa-miR-1233-5p
- hsa-miR-518a-5p
- hsa-miR-3605-5p
- hsa-miR-373-3p
- hsa-miR-130a-3p
- hsa-miR-5088-5p
- hsa-miR-496
- hsa-miR-4791
- hsa-miR-4319
- hsa-miR-769-3p
- hsa-miR-3117-5p
- hsa-miR-5002-5p
- hsa-miR-8085
- hsa-miR-4327
- hsa-miR-665
- hsa-miR-3152-5p
- hsa-miR-3149
- hsa-miR-3929
- hsa-miR-512-3p
- hsa-miR-1270
- hsa-miR-96-5p
- hsa-miR-155-5p
- hsa-miR-302e
- hsa-miR-519a-3p
- hsa-miR-6736-5p
- hsa-miR-302b-3p
- hsa-miR-4695-5p
- hsa-miR-940
- hsa-miR-425-5p
- hsa-miR-30c-2-3p
- hsa-miR-607
- hsa-miR-651-5p
- hsa-miR-520d-3p
- hsa-miR-3174
- hsa-miR-125b-5p
- hsa-miR-200a-3p
- hsa-miR-141-3p
- hsa-miR-6878-5p
- hsa-miR-450b-3p
- hsa-miR-142-5p
- hsa-miR-4777-5p
- hsa-miR-5581-5p
- hsa-miR-3064-3p
- hsa-miR-6835-3p
- hsa-miR-548c-3p
- hsa-miR-6840-3p
- hsa-miR-34a-5p
- hsa-let-7a-5p
- hsa-miR-5684
- hsa-miR-1238-5p
- hsa-miR-3913-3p
- hsa-miR-4745-5p
- hsa-miR-520a-3p
- hsa-miR-5089-5p
- hsa-miR-1289
- hsa-miR-3620-3p
- hsa-miR-30d-5p
- hsa-miR-4297
- hsa-miR-520c-3p
- hsa-miR-4305
- hsa-miR-454-3p
- hsa-miR-527
- hsa-miR-6500-3p
- hsa-miR-6856-5p
- hsa-miR-1262
- hsa-miR-4774-3p
- hsa-miR-302a-5p
- hsa-miR-583
- hsa-miR-4478

microRNA set: TRAIL binding (GO:0045569)
